GO term: MAP kinase tyrosine phosphatase activity
Species: Saccharomyces cerevisiae S288C
Database: Gene Ontology annotations
Description: Catalysis of the reaction: MAP kinase tyrosine phosphate + H2O = MAP kinase tyrosine + phosphate.
Identifier: GO:0033550
Synonyms: tyrosine-specific MAP kinase phosphatase activity
Parent terms: is a protein tyrosine phosphatase activity; is a MAP kinase phosphatase activity
Aspect: molecular function
Evidence codes: IBA biological aspect of ancestor; IDA direct assay

Genes annotated directly (2):
- SDP1 (mitogen-activated protein kinase tyrosine protein phosphatase SDP1): enables, IDA PMID:11923319; IDA PMID:17495930; IBA
- MSG5 (tyrosine/serine/threonine protein phosphatase MSG5): enables, IBA
